# craniofacial dysmorphism, skeletal anomalies, and mental retardation syndrome

Organism: Mus musculus
Source: Rat Genome Database disease ontology annotations
Evidence codes: IAGP association of genotype and phenotype; ISO sequence orthology

A syndrome that is characterized by abnormal development of the brain and structures in the face and torso including facial dysmorphism, intellectual deficit costovertebral abnormalities, and delayed development of speech and movement (motor) skills.

Genes annotated directly (1):
- Tmco1 (transmembrane and coiled-coil domains 1): IAGP from MouseDO; ISO from ClinVar PMID:20018682

Further genes annotated to more specific terms (1):
- Rab5if (RAB5 interacting factor)

Identifier: DOID:0081072
Synonyms: cerebro-facio-thoracic dysplasia; cerebrofaciothoracic dysplasia; CFSMR; craniofacial dysmorphism, skeletal anomalies, and impaired intellectual development syndrome; Pascual-Castroviejo syndrome; TMCO1 defect syndrome
Parent terms: is a intellectual disability; is a syndrome; is a Multiple Abnormalities
Child terms with annotated genes: craniofacial dysmorphism, skeletal anomalies, and impaired intellectual development syndrome 1 (1); craniofacial dysmorphism, skeletal anomalies, and impaired intellectual development syndrome 2 (1)
